LINC02508
Homo sapiens, Enrichr library lncHUB lncRNA Co-Expression

Set type: genes whose expression correlates most with the named gene across public RNA-seq samples
Resource: https://amp.pharm.mssm.edu/lnchub/

Genes (100):
- ABCD4 (ATP binding cassette subfamily D member 4)
- ACTRT1 (actin related protein T1)
- AEN (apoptosis enhancing nuclease)
- ALPL (alkaline phosphatase, biomineralization associated)
- ARL14EPL (ARF like GTPase 14 effector protein like)
- ATP11C (ATPase phospholipid transporting 11C (ATP11C blood group))
- C13orf42 (chromosome 13 open reading frame 42)
- C19orf84 (chromosome 19 open reading frame 84)
- C19orf85 (chromosome 19 open reading frame 85)
- C4orf51 (chromosome 4 open reading frame 51)
- CDH19 (cadherin 19)
- CLEC4D (C-type lectin domain family 4 member D)
- CPEB1 (cytoplasmic polyadenylation element binding protein 1)
- DCAF4L2 (DDB1 and CUL4 associated factor 4 like 2)
- DDX4 (DEAD-box helicase 4)
- DDX43 (DEAD-box helicase 43)
- DEFB124 (defensin beta 124)
- DEFB130A (defensin beta 130A)
- DEFB130B (defensin beta 130B)
- DPPA5 (developmental pluripotency associated 5)
- ECSCR (endothelial cell surface expressed chemotaxis and apoptosis regulator)
- ERVW-1 (endogenous retrovirus group W member 1, envelope)
- FAM124B (family with sequence similarity 124 member B)
- FAM20C (FAM20C golgi associated secretory pathway kinase)
- GIP (gastric inhibitory polypeptide)
- HDGFL1 (HDGF like 1)
- HPCAL1 (hippocalcin like 1)
- HYAL4 (hyaluronidase 4)
- IL13RA2 (interleukin 13 receptor subunit alpha 2)
- IL1B (interleukin 1 beta)
- KHDC3L (KH domain containing 3 like, subcortical maternal complex member)
- L1TD1 (LINE1 type transposase domain containing 1)
- LOXL3 (lysyl oxidase like 3)
- LUZP4 (leucine zipper protein 4)
- M6PR (mannose-6-phosphate receptor, cation dependent)
- MAGEB1 (MAGE family member B1)
- MAGEB2 (MAGE family member B2)
- MAGEB3 (MAGE family member B3)
- MAGEC2 (MAGE family member C2)
- MKRN1 (makorin ring finger protein 1)
- MYL10 (myosin light chain 10)
- NANOG (Nanog homeobox)
- NANOGP8 (Nanog homeobox retrogene P8)
- NANOS3 (nanos C2HC-type zinc finger 3)
- NLRP9 (NLR family pyrin domain containing 9)
- NPAS1 (neuronal PAS domain protein 1)
- NR6A1 (nuclear receptor subfamily 6 group A member 1)
- OOEP (oocyte expressed protein)
- OPN1SW (opsin 1, short wave sensitive)
- OR5AK2 (olfactory receptor family 5 subfamily AK member 2)
- OR6C2 (olfactory receptor family 6 subfamily C member 2)
- OR7E24 (olfactory receptor family 7 subfamily E member 24)
- PHC1 (polyhomeotic homolog 1)
- PHTF2 (putative homeodomain transcription factor 2)
- POLR3D (RNA polymerase III subunit D)
- POU5F1 (POU class 5 homeobox 1)
- POU5F1B (POU class 5 homeobox 1B)
- PRR23A (proline rich 23A)
- PTPN12 (protein tyrosine phosphatase non-receptor type 12)
- RBMXL2 (RBMX like 2)
- RBMXL3 (RBMX like 3)
- REDIC1 (regulator of DNA class I crossover intermediates 1)
- REM1 (RRAD and GEM like GTPase 1)
- RNF17 (ring finger protein 17)
- RPL10L (ribosomal protein L10 like)
- SALL4 (spalt like transcription factor 4)
- SERPINE2 (serpin family E member 2)
- SH2B3 (SH2B adaptor protein 3)
- SLC20A1 (solute carrier family 20 member 1)
- SLC35B4 (solute carrier family 35 member B4)
- SOCS4 (suppressor of cytokine signaling 4)
- SPATA22 (spermatogenesis associated 22)
- SRPX (sushi repeat containing protein X-linked)
- ST8SIA5 (ST8 alpha-N-acetyl-neuraminide alpha-2,8-sialyltransferase 5)
- STX2 (syntaxin 2)
- TBPL2 (TATA-box binding protein like 2)
- THBS2 (thrombospondin 2)
- TRIML2 (tripartite motif family like 2)
- TRPV4 (transient receptor potential cation channel subfamily V member 4)
- TULP3 (TUB like protein 3)
- USP6 (ubiquitin specific peptidase 6)
- UTF1 (undifferentiated embryonic cell transcription factor 1)
- VENTX (VENT homeobox)
- VRTN (vertebrae development associated)
- WDHD1 (WD repeat and HMG-box DNA binding protein 1)
- ZAN (zonadhesin)
- ZFP42 (ZFP42 zinc finger protein)
- ZNF470 (zinc finger protein 470)
- ZNF490 (zinc finger protein 490)
- ZNF492 (zinc finger protein 492)
- ZNF534 (zinc finger protein 534)
- ZNF578 (zinc finger protein 578)
- ZNF625 (zinc finger protein 625)
- ZNF676 (zinc finger protein 676)
- ZNF705B (zinc finger protein 705B)
- ZNF705D (zinc finger protein 705D)
- ZNF705G (zinc finger protein 705G)
- ZNF716 (zinc finger protein 716)
- ZNF729 (zinc finger protein 729)
- ZNF99 (zinc finger protein 99)
